Organism: Homo sapiens
Source: Harmonizome dataset GeneRIF Biological Term Annotations
Set type: biological term
Association: gene-biological term associations from literature-supported statements describing functions of genes
Measurement: association by literature curation

Genes (52):
ADIPOQ ARX CCDC116 CHGA CREBBP EP300 FFAR1 FGF21 GCG GCGR GHRL GIP GNAQ HAL HIF1A IAPP IDE INHBA INS INSR ITGA3 ITGA5 ITGA6 KCNH2 KCNJ11
LEP MAF NPY4R NUCB2 NUPR1 PASK PAX2 PAX6 PAXIP1 PCSK2 PDX1 PFKFB2 PLAT PPARGC1A PPY PRKCB PYY RAPGEF4 SERPINE1 SLC30A8 SREBF1 SST TCF7L2 TGM2 TRB
TRPM4 UCP2

Gene list: glucagon
